# T-helper 2 cell activation

Organism: Rattus norvegicus
Source: Gene Ontology annotations
Aspect: biological process
Evidence codes: IEA electronic annotation; ISO sequence orthology

The change in morphology and behavior of a T helper 2 cell resulting from exposure to a mitogen, cytokine, chemokine, cellular ligand, or an antigen for which it is specific.

Genes annotated directly (1):
- Tnfsf4 (TNF superfamily member 4): involved in, IEA; ISO

Identifier: GO:0035712
Synonyms: Th2 cell activation
Parent terms: is a CD4-positive, alpha-beta T cell activation
